microRNA set: procollagen galactosyltransferase activity (GO:0050211)
Species: Mus musculus
Database: miEAA, GO Annotations indirect mature

microRNAs (24):
mmu-miR-15a-5p mmu-miR-449c-5p mmu-miR-124-3p mmu-miR-26b-5p mmu-miR-339-5p mmu-miR-1195 mmu-miR-3102-5p mmu-miR-34b-5p mmu-miR-1199-5p mmu-miR-125b-2-3p mmu-miR-710 mmu-miR-181a-5p mmu-miR-10a-5p mmu-miR-350-3p mmu-miR-3089-5p mmu-miR-449b mmu-miR-34c-5p mmu-miR-323-5p mmu-miR-449a-5p mmu-miR-34a-5p mmu-miR-10b-5p mmu-miR-665-3p mmu-miR-804 mmu-miR-26a-5p
